# OSBPL11

Organism: Homo sapiens
Source: miEAA, miRTarBase mature

microRNAs (3):
- hsa-miR-615-3p
- hsa-miR-7-5p
- hsa-miR-148b-3p
